vinculin binding
Canis lupus familiaris, Gene Ontology annotations

Binding to vinculin, a protein found in muscle, fibroblasts, and epithelial cells that binds actin and appears to mediate attachment of actin filaments to integral proteins of the plasma membrane.

Identifier: GO:0017166
Parent terms: is a cytoskeletal protein binding
Aspect: molecular function
Evidence codes: IBA biological aspect of ancestor; IEA electronic annotation

Genes annotated directly (1):
- SYNM (synemin): enables, IBA; IEA

Genes annotated directly: enables, IEA (4):
- NRAP (nebulin related anchoring protein)
- TLN1 (talin 1)
- CORO2B (coronin 2B)
- DAG1 (dystroglycan 1)
